Phenotype: body posture amplitude increased
Species: Caenorhabditis elegans
Database: WormBase phenotype annotations
Description: Animals exhibit variations in body posture caused by an increase in the extent of displacement measured from the mean position to an extreme position compared to control animals.
Identifier: WBPhenotype:0002293
Parent terms: is a body posture amplitude variant

Genes whose perturbation gives this phenotype (79):
- 21ur-13027 (ncRNA): (allele) WBPaper00043908
- 21ur-14233 (ncRNA): (allele) WBPaper00043908
- acd-2 (DEgenerin Like): (allele) WBPaper00043908
- acr-14 (AcetylCholine Receptor): (allele) WBPaper00043908
- acr-2 (Acetylcholine receptor subunit beta-type acr-2): (allele) WBPaper00043908
- acr-23 (Acetylcholine receptor monepantel-1;Betaine receptor acr-23): (allele) WBPaper00043908
- acr-9 (AcetylCholine Receptor): (allele) WBPaper00043908
- asic-2 (Degenerin-like protein asic-2): (allele) WBPaper00043908
- bas-1 (Aromatic-L-amino-acid decarboxylase): (allele) WBPaper00043908
- basl-1 (Aromatic-L-amino-acid decarboxylase): (allele) WBPaper00043908
- C02D4.9 (ncRNA): (allele) WBPaper00043908
- C15C8.6 (Serpentine Receptor, class Z): (allele) WBPaper00043908
- C15C8.8 (uncharacterized protein): (allele) WBPaper00043908
- cat-2 (Biopterin-dependent aromatic amino acid hydroxylase family profile domain-containing protein;Tyrosine 3-monooxygenase): (allele) WBPaper00043908
- daf-7 (Dauer larva development regulatory growth factor daf-7): (allele) WBPaper00043908
- delm-2 (DEgenerin Linked to Mechanosensation): (allele) WBPaper00043908
- dnc-1 (Dynactin subunit 1;Dynein associated protein domain-containing protein): (allele) WBPaper00043908
- dop-2 (Dopamine receptor 2): (allele) WBPaper00043908
- egl-1 (Programmed cell death activator egl-1): (allele) WBPaper00043908
- egl-10 (Regulator of G-protein signaling egl-10): (allele) WBPaper00043908
- egl-11: (allele) WBPaper00043908
- egl-13 (HMG box domain-containing protein;Transcription factor egl-13): (allele) WBPaper00043908
- egl-14: (allele) WBPaper00043908
- egl-2 (Potassium voltage-gated channel protein eag): (allele) WBPaper00043908
- egl-21 (Carboxypeptidase E): (allele) WBPaper00043908
- egl-30 (Guanine nucleotide-binding protein subunit alpha): (allele) WBPaper00043908
- egl-32: (allele) WBPaper00043908
- egl-4 (cGMP-dependent protein kinase;cGMP-dependent protein kinase egl-4): (allele) WBPaper00043908
- egl-44 (TEA domain-containing protein;Transcription enhancer factor-like protein egl-44): (allele) WBPaper00043908
- egl-46 (Transcription factor egl-46): (allele) WBPaper00043908
- egl-5 (Homeobox protein egl-5): (allele) WBPaper00043908
- egl-50: (allele) WBPaper00043908
- egl-7: (allele) WBPaper00043908
- egl-9 (Hypoxia-inducible factor prolyl hydroxylase): (allele) WBPaper00043908
- ets-10 (ETS class transcription factor): (allele) WBPaper00043908
- gpa-13 (Guanine nucleotide-binding protein alpha-13 subunit): (allele) WBPaper00043908
- gpa-14 (Guanine nucleotide-binding protein alpha-14 subunit): (allele) WBPaper00043908
- gpa-15 (Guanine nucleotide-binding protein alpha-15 subunit): (allele) WBPaper00043908
- gpa-2 (Guanine nucleotide-binding protein alpha-2 subunit): (allele) WBPaper00043908
- gpa-5 (Guanine nucleotide-binding protein alpha-5 subunit): (allele) WBPaper00043908
- gpa-7 (Guanine nucleotide-binding protein alpha-7 subunit): (allele) WBPaper00043908
- gpa-8 (Guanine nucleotide-binding protein alpha-8 subunit): (allele) WBPaper00043908
- gpa-9 (Guanine nucleotide-binding protein alpha-9 subunit): (allele) WBPaper00043908
- gpb-2 (Guanine nucleotide-binding protein subunit beta-2): (allele) WBPaper00043908
- ins-25 (INSulin related): (allele) WBPaper00043908
- jnk-1 (Stress-activated protein kinase jnk-1): (allele) WBPaper00043908
- K11G12.9 (ncRNA): (allele) WBPaper00043908
- lon-2 (LONg): (allele) WBPaper00043908
- mec-10 (Degenerin mec-10): (allele) WBPaper00043908
- mod-1 (Serotonin-gated chloride channel mod-1): (allele) WBPaper00043908
- nlp-1 (Neuropeptide-like protein 1): (allele) WBPaper00043908
- rab-3 (Ras-related protein Rab-3): (allele) WBPaper00043908
- scc-2 (Nipped-B-like protein scc-2): (allele) WBPaper00043908
- ser-2 (G-protein coupled receptors family 1 profile domain-containing protein;Tyramine receptor Ser-2): (allele) WBPaper00043908
- sup-9 (Two pore potassium channel protein sup-9): (allele) WBPaper00043908
- T10A3.2 (ncRNA): (allele) WBPaper00043908
- T10A3.5 (ncRNA): (allele) WBPaper00043908
- tdc-1 (Tyrosine decarboxylase): (allele) WBPaper00043908
- tph-1 (Biopterin-dependent aromatic amino acid hydroxylase family profile domain-containing protein): (allele) WBPaper00043908
- trp-4 (Ion transport domain-containing protein): (allele) WBPaper00043908
- tyra-3 (G-protein coupled receptors family 1 profile domain-containing protein): (allele) WBPaper00043908
- unc-1 (Band 7 domain-containing protein;Protein unc-1): (allele) WBPaper00043908
- unc-10 (Rab-3-interacting molecule unc-10): (allele) WBPaper00043908
- unc-101 (AP-1 complex subunit mu-1-I;MHD domain-containing protein): (allele) WBPaper00043908
- unc-104 (Kinesin-like protein unc-104): (allele) WBPaper00043908
- unc-108 (Ras-related protein Rab-2): (allele) WBPaper00043908
- unc-115 (Actin-binding lim zn-finger protein limatin involved in axon guidance): (allele) WBPaper00043908
- unc-122 (Olfactomedin-like domain-containing protein): (allele) WBPaper00043908
- unc-2 (Voltage-dependent calcium channel type A subunit alpha-1): (allele) WBPaper00043908
- unc-3 (Transcription factor unc-3): (allele) WBPaper00043908
- unc-37 (Transcription factor unc-37): (allele) WBPaper00043908
- unc-38 (Acetylcholine receptor subunit alpha-type unc-38): (allele) WBPaper00043908
- unc-4 (Homeobox protein unc-4): (allele) WBPaper00043908
- unc-55 (Nuclear hormone receptor unc-55): (allele) WBPaper00043908
- unc-63 (Acetylcholine receptor subunit alpha-type unc-63): (allele) WBPaper00043908
- unc-77 (Sodium leak channel NALCN): (allele) WBPaper00043908
- unc-86 (Transcription factor unc-86): (allele) WBPaper00043908
- vab-7 (Homeobox protein vab-7): (allele) WBPaper00043908
- ZK1290.18 (ncRNA): (allele) WBPaper00043908
